Organism: Homo sapiens
Source: Blood transcription modules (Li and others, 2014)

Genes (14):
- ADGRL2 (adhesion G protein-coupled receptor L2)
- ADGRL4 (adhesion G protein-coupled receptor L4)
- ARHGAP29 (Rho GTPase activating protein 29)
- FLRT2 (fibronectin leucine rich transmembrane protein 2)
- GUCY1A1 (guanylate cyclase 1 soluble subunit alpha 1)
- LDB2 (LIM domain binding 2)
- MPDZ (multiple PDZ domain crumbs cell polarity complex component)
- NOVA1 (NOVA alternative splicing regulator 1)
- NR2F2 (nuclear receptor subfamily 2 group F member 2)
- NRP1 (neuropilin 1)
- PLSCR4 (phospholipid scramblase 4)
- TANC1 (tetratricopeptide repeat, ankyrin repeat and coiled-coil containing 1)
- WWTR1 (WW domain containing transcription regulator 1)
- YAP1 (Yes1 associated transcriptional regulator)

Module: TBA (M197)
